IL36A (Homo sapiens): relations recorded in curated interaction databases

IL36A interacts with ACTA2 (IntAct/BioGRID) [PMID 28514442, 33961781]; ACTBL2 (IntAct/BioGRID) [PMID 28514442, 33961781]; AGPAT1 (BioGRID) [PMID 33961781]; CARM1 (IntAct/BioGRID) [PMID 26186194, 28514442, 33961781]; CCR1 (BioGRID) [PMID 33961781]; CERS3 (BioGRID) [PMID 33961781]; CFTR (IntAct) [PMID 35156780]; CHTF8 (IntAct/BioGRID) [PMID 26186194, 28514442, 33961781]; EEF1A2 (IntAct/BioGRID) [PMID 28514442, 33961781]; ELF2 (IntAct) [PMID 33179750]; ELF3 (IntAct) [PMID 33179750]; ELK1 (IntAct) [PMID 33179750]; ELK4 (IntAct) [PMID 33179750]; ETV1 (IntAct) [PMID 33179750]; GADD45B (IntAct/BioGRID) [PMID 28514442, 33961781]; GOT1 (BioGRID) [PMID 33961781]; HNF1A (BIND) [PMID 14988562]; MAX (IntAct) [PMID 33179750]; NANOS2 (IntAct/BioGRID) [PMID 28514442, 33961781]; NR1I2 (IntAct) [PMID 33179750]; OR2A4 (BioGRID) [PMID 33961781]; PAX5 (IntAct) [PMID 33179750]; PAX8 (IntAct) [PMID 33179750]; PAX9 (IntAct) [PMID 33179750]; PPP2R2B (BioGRID) [PMID 33961781].
IL36A interacts with RFX2 (IntAct) [PMID 33179750]; RNF20 (IntAct/BioGRID) [PMID 26186194, 28514442, 33961781]; RNF40 (IntAct/BioGRID) [PMID 26186194, 28514442, 33961781]; SMIM12 (IntAct/BioGRID) [PMID 28514442]; SSUH2 (BioGRID) [PMID 33961781]; TLK2 (IntAct/BioGRID) [PMID 28514442, 33961781]; TRIM54 (IntAct/BioGRID) [PMID 31391242].